GO term: CMP-N-acetylneuraminate metabolic process
Species: Macaca mulatta
Database: Gene Ontology annotations
Description: The chemical reactions and pathways involving CMP-N-acetylneuraminate, a substance composed of 5-(acetylamino)-3,5-dideoxy-D-glycero-D-galacto-non-3-ulosonic acid in glycosidic linkage with cytidine monophosphate.
Identifier: GO:0046381
Synonyms: CMP-N-acetylneuraminate metabolism
Parent terms: is a nucleotide-sugar metabolic process
Child terms with annotated genes: CMP-N-acetylneuraminate biosynthetic process (4)
Aspect: biological process
Evidence codes: IBA biological aspect of ancestor

Genes annotated directly (1):
- CMAH (cytidine monophospho-N-acetylneuraminic acid hydroxylase): involved in, IBA

Further genes annotated to more specific terms (4):
CMAS, NANP, NANS, GNE
